Organism: Rattus norvegicus
Source: Rat Genome Database disease ontology annotations
Evidence codes: IDA direct assay; IEP expression pattern; IMP mutant phenotype

Genes annotated directly (5):
- Nos1 (nitric oxide synthase 1): IMP PMID:14761684
- Hmox1 (heme oxygenase 1): IDA PMID:19520142; IEP PMID:20422170
- Mbp (myelin basic protein): IEP PMID:23146304
- Chrna3 (cholinergic receptor nicotinic alpha 3 subunit): IEP PMID:24704181
- Xdh (xanthine dehydrogenase): IEP PMID:8248931; IMP PMID:17433579

Disease: Carbon Monoxide Poisoning
Toxic asphyxiation due to the displacement of oxygen from oxyhemoglobin by carbon monoxide.
Identifier: DOID:9003420
Synonyms: Carbon Monoxide Poisonings; Illuminating Gas Poisoning; Illuminating Gas Poisonings
Parent terms: is a Gas Poisoning
